Organism: Mus musculus
Source: Gene Ontology annotations
Aspect: biological process
Evidence codes: IC inferred by curator; IEA electronic annotation; IGI genetic interaction; IMP mutant phenotype; ISO sequence orthology; ISS sequence or structural similarity

Genes annotated directly (8):
- a (nonagouti): involved in, IGI with Tyrp1, Pmel PMID:21949658
- Cdh3 (cadherin 3): involved in, IEA; ISO
- Mc1r (melanocortin 1 receptor): involved in, IEA; ISO
- Pmel (premelanosome protein): involved in, IMP PMID:21949658
- Pomc (pro-opiomelanocortin-alpha): involved in, ISO
- Rab38 (RAB38, member RAS oncogene family): involved in, ISO; IEA
- Tyrp1 (tyrosinase-related protein 1): involved in, IGI with a, Pmel PMID:21949658; IEA; ISO
- Zeb2 (zinc finger E-box binding homeobox 2): involved in, IC PMID:24769727; IEA

Genes annotated directly: involved in, ISS; IEA; ISO (4):
- Appl1 (adaptor protein, phosphotyrosine interaction, PH domain and leucine zipper containing 1)
- Atp7a (ATPase, copper transporting, alpha polypeptide)
- Gipc1 (GIPC PDZ domain containing family, member 1)
- Opn3 (opsin 3)

GO term: positive regulation of melanin biosynthetic process
Any process that activates or increases the rate or extent of the chemical reactions and pathways resulting in the formation of melanin.
Identifier: GO:0048023
Synonyms: positive regulation of melanin anabolism; positive regulation of melanin biosynthesis; positive regulation of melanin formation; positive regulation of melanin synthesis; up regulation of melanin biosynthetic process; up-regulation of melanin biosynthetic process
Parent terms: is a regulation of melanin biosynthetic process; is a positive regulation of secondary metabolite biosynthetic process
Regulates: positively regulates melanin biosynthetic process
